Organism: Homo sapiens
Source: KEA3, HIPPIE library
Content: binding partners from HIPPIE

Interacting proteins (5):
- BICD2 (BICD cargo adaptor 2)
- MYC (MYC proto-oncogene, bHLH transcription factor)
- EEF1A1 (eukaryotic translation elongation factor 1 alpha 1)
- STK38L (serine/threonine kinase 38 like)
- SMAD1 (SMAD family member 1)

Kinase: MAST4 (microtubule associated serine/threonine kinase family member 4)
